Organism: Macaca mulatta
Source: Gene Ontology annotations
Aspect: molecular function
Evidence codes: IBA biological aspect of ancestor; IEA electronic annotation; ISS sequence or structural similarity

Genes annotated directly (3):
- IGF1R: enables, IBA
- INSR: enables, IBA; IEA; ISS
- INSRR: enables, IBA

GO term: insulin receptor activity
Combining with insulin receptor ligand and transmitting the signal across the plasma membrane to initiate a change in cell activity.
Identifier: GO:0005009
Synonyms: insulin-activated receptor activity
Parent terms: is a transmembrane receptor protein tyrosine kinase activity; is a protein-hormone receptor activity
